Organism: Mus musculus
Source: Gene Ontology annotations
Aspect: biological process
Evidence codes: IBA biological aspect of ancestor; IDA direct assay; IEA electronic annotation; IGI genetic interaction; IMP mutant phenotype; ISO sequence orthology; ISS sequence or structural similarity

Genes annotated directly (18):
- Lamtor2 (late endosomal/lysosomal adaptor, MAPK and MTOR activator 2): involved in, IEA; ISS; ISO
- Reln (reelin): involved in, IDA (occurs in hippocampal neuron) PMID:21664258
- Akt3 (Akt serine/threonine kinase 3): acts upstream of or within, IMP PMID:15713641
- Trem2 (triggering receptor expressed on myeloid cells 2): involved in, IGI with UniProtKB:P05067, UniProtKB:P49768 (occurs in microglial cell) PMID:28802038
- Flcn (folliculin): acts upstream of or within, IMP (positively regulates TOR signaling) PMID:19234517 | involved in, ISS; IEA; ISO
- Rragc (Ras-related GTP binding C): involved in, ISS
- Sec13 (SEC13 homolog, nuclear pore and COPII coat complex component): involved in, IBA
- Lamtor1 (late endosomal/lysosomal adaptor, MAPK and MTOR activator 1): involved in, IEA; ISS; ISO
- Gas6 (growth arrest specific 6): involved in, ISS; ISO; IEA
- Lamtor4 (late endosomal/lysosomal adaptor, MAPK and MTOR activator 4): involved in, IEA; ISS; IBA; ISO
- Lamtor5 (late endosomal/lysosomal adaptor, MAPK and MTOR activator 5): involved in, ISS; ISO
- Rraga (Ras-related GTP binding A): involved in, IMP PMID:23263183
- Tbk1 (TANK-binding kinase 1): involved in, IEA
- Rheb (Ras homolog enriched in brain): involved in, IDA PMID:21336308; IEA; ISO
- Rptor (regulatory associated protein of MTOR, complex 1): involved in, ISS; ISO
- Lin28a (lin-28 homolog A): involved in, IDA PMID:21962509
- Htr6 (5-hydroxytryptamine (serotonin) receptor 6): involved in, IDA PMID:23027611; IEA; ISO
- Xbp1 (X-box binding protein 1): involved in, ISS; ISO

Genes annotated directly: involved in, ISO (4):
- F10 (coagulation factor X)
- F3 (coagulation factor III, tissue factor)
- Kdr (kinase insert domain protein receptor)
- Lars1 (leucyl-tRNA synthetase 1)

Genes annotated directly: involved in, IEA; ISO (5):
- Mlst8 (MTOR associated protein, LST8 homolog (S. cerevisiae))
- Wdr24 (WD repeat domain 24)
- Lep (leptin)
- Rictor (RPTOR independent companion of MTOR, complex 2)
- F7 (coagulation factor VII)

Genes annotated directly: involved in, ISS; IEA; ISO (9):
Smcr8 Fnip1 Lamtor3 Arf5 Ccl5 Hdac3 Rragb Golph3 Slc38a9

Further genes annotated to more specific terms (65):
Rhebl1, Gpr155, Atp6ap1, Rps6kb1, Clec16a, Src, Zdhhc3, Samtor, Depdc5, Syk, Peli1, Atxn3, Gpr137b, Ube3a, Mat2a, Usp9x, Rnf152, Pip4p1, Sesn2, Rbx1, Ctns, Nckap1l, Prkaa2, Pim1, Otud7b,
Prkaa1, Shq1, Cul3, Nprl2, Stambpl1, Otud5, Klhl22, Ep300, Seh1l, Wac, Prmt1, Nlk, Castor1, Mios, Akt1, Csnk1a1, Atp6v1e1, Rragd, Fnip2, Gpr137, Foxp1, Sik3, Atp6v1d, Usp32, Pih1d1,
Usp4, Srms, Ogt, Tsc1, Nmt1, Atp6v1a, Tsc2, Otub1, Atp6v0d1, Rnf167, Atp6v0c, Gpr137c, Mtor, Ywhag, Wdr59

GO term: positive regulation of TOR signaling
Any process that activates or increases the frequency, rate or extent of TOR signaling.
Identifier: GO:0032008
Synonyms: positive regulation of target of rapamycin signaling pathway; positive regulation of target of rapamycin signalling pathway; positive regulation of TOR signaling pathway; positive regulation of TOR signalling pathway; up regulation of TOR signaling pathway; up-regulation of TOR signaling pathway
Parent terms: is a regulation of TOR signaling; is a positive regulation of intracellular signal transduction
Regulates: positively regulates TOR signaling
Child terms with annotated genes: positive regulation of TORC1 signaling (79); positive regulation of TORC2 signaling (8)
